microRNA set: endodermal digestive tract morphogenesis (GO:0061031)
Species: Homo sapiens
Database: miEAA, GO Annotations indirect mature

microRNAs (53):
- hsa-miR-103a-3p
- hsa-miR-1179
- hsa-miR-124-3p
- hsa-miR-1264
- hsa-miR-1287-5p
- hsa-miR-134-5p
- hsa-miR-151a-5p
- hsa-miR-192-5p
- hsa-miR-199a-3p
- hsa-miR-199b-3p
- hsa-miR-200a-5p
- hsa-miR-200b-5p
- hsa-miR-2113
- hsa-miR-215-5p
- hsa-miR-222-5p
- hsa-miR-298
- hsa-miR-3118
- hsa-miR-3129-5p
- hsa-miR-3135b
- hsa-miR-3158-5p
- hsa-miR-3164
- hsa-miR-335-3p
- hsa-miR-335-5p
- hsa-miR-378a-3p
- hsa-miR-4310
- hsa-miR-4418
- hsa-miR-4482-3p
- hsa-miR-4672
- hsa-miR-4691-5p
- hsa-miR-4761-3p
- hsa-miR-4789-5p
- hsa-miR-5010-3p
- hsa-miR-509-3-5p
- hsa-miR-509-5p
- hsa-miR-548az-5p
- hsa-miR-548n
- hsa-miR-548t-5p
- hsa-miR-5681a
- hsa-miR-5692a
- hsa-miR-5695
- hsa-miR-581
- hsa-miR-6079
- hsa-miR-671-5p
- hsa-miR-6768-5p
- hsa-miR-6792-3p
- hsa-miR-6808-3p
- hsa-miR-6820-3p
- hsa-miR-6828-5p
- hsa-miR-7157-5p
- hsa-miR-7159-3p
- hsa-miR-758-3p
- hsa-miR-9-5p
- hsa-miR-936
